# regulation of peroxisome organization

Organism: Xenopus tropicalis
Source: Gene Ontology annotations
Aspect: biological process
Evidence codes: IEA electronic annotation

Any process that modulates the frequency, rate or extent of peroxisome organization.

Genes annotated directly (1):
- mavs (mitochondrial antiviral signaling protein): acts upstream of or within, IEA

Identifier: GO:1900063
Synonyms: regulation of peroxisome organisation
Parent terms: is a regulation of organelle organization
Regulates: regulates peroxisome organization
